# chromosome segregation: absent

Organism: Saccharomyces cerevisiae S288C
Source: Saccharomyces Genome Database phenotype annotations

The physical separation of chromosomes and their distribution to two or more sets during mitosis or meiosis.

Genes whose perturbation gives this phenotype (3):
- BBP1 (Bbp1p): conditional, classical genetics, elevated temperature (37°C), arrest temporarily with a large bud and a 2N chromosome content with DNA at the bud neck PMID:10654940
- CDC20 (ubiquitin-protein transferase activating protein CDC20): conditional, classical genetics, elevated temperature (37°C), mutant cells fail to initiate anaphase; mutants are unable to separate and segregate sister chromati PMID:9482731
- CDC5 (polo kinase CDC5): conditional, classical genetics, elevated temperature (37°C), sister chromatids arrest on either side of the bud neck and fail to move to opposite spindle poles PMID:9482731; repressible, classical genetics, sister chromatids separate but fail to move to opposite spindle poles of the cell PMID:9482731
